Organism: Homo sapiens
Source: Gene Ontology annotations (part 2 of 2)
Aspect: molecular function
Evidence codes: IBA biological aspect of ancestor; IDA direct assay; IEA electronic annotation; IGI genetic interaction; IMP mutant phenotype; IPI physical interaction; ISS sequence or structural similarity; NAS non-traceable author statement; TAS traceable author statement

Genes annotated directly, continued:
- ZBTB17: enables, IMP PMID:9312026; IBA
- ZBTB2: enables, IDA (has input RELA) PMID:25609694; IBA
- ZBTB7A: enables, IMP PMID:26455326; IBA; IEA
- ZEB2: enables, IDA (has input MEOX2) PMID:20516212; IBA
- ZFHX3: enables, IDA (has input AFP) PMID:7507206; ISS; IBA; IEA
- ZFX: enables, IDA PMID:24831540; IBA
- ZFY: enables, ISS PMID:32406922
- ZGPAT: enables, IDA PMID:19644445; IBA
- ZIC3: enables, IDA PMID:17764085; IBA; IEA
- ZKSCAN3: enables, IDA PMID:18940803; IBA
- ZNF143: enables, IDA (has input NCBI_Gene:21454) PMID:10893243; IBA; IEA
- ZNF148: enables, IDA PMID:12771217; IBA; IEA
- ZNF202: enables, IDA PMID:10748193; IBA
- ZNF217: enables, IDA PMID:17130829; IBA
- ZNF219: enables, IDA PMID:14621294; IBA
- ZNF239: enables, IMP (has input RBP3) PMID:11278819; IBA
- ZNF281: enables, IDA PMID:10448078; ISS; IBA; IEA
- ZNF395: enables, IDA PMID:14625278; IMP PMID:14625278; IBA
- ZNF410: enables, IMP (has input CHD4; occurs in erythroid lineage cell) PMID:33301730
- ZNF536 (zinc finger protein 536): enables, IDA PMID:19398580; IBA; IEA
- ZNF639: enables, IDA PMID:20484494; IBA
- ZNF644: enables, IDA PMID:25789554; IBA
- ZNF683: enables, IDA PMID:26179882; IBA
- ZNF692: enables, IDA (has input PCK1) PMID:17097062; IBA
- ZNF711: enables, ISS PMID:32406922
- ZNF746 (zinc finger protein 746): enables, IDA PMID:21376232; IBA
- ZNF750 (zinc finger protein 750): enables, IDA PMID:22364861; IDA (has input SNAI1) PMID:32042337; IBA
- ZNF85 (zinc finger protein 85): enables, IDA PMID:9839802; IBA
- ZSCAN21: enables, IDA PMID:19549071; IBA

Genes annotated directly: enables, IBA (610):
ZIC2 ZBTB9 ZNF260 ZNF250 HBP1 POU5F2 ZNF528 ZNF8 GRHL2 ZNF883 ZNF137P ZNF329 ZNF320 NANOG ZSCAN5A ZNF333 ZNF75CP BCL6B ZNF17 ZNF418 ZNF66 ZNF92 KDM6A ZIC4 NKX1-1
PRDM11 THRA ZKSCAN2 ZNF74 ZNF429 ZEB1 ZNF701 ZSCAN22 ZNF821 ZBTB32 GLIS2 MXI1 FOXJ3 ZNF284 ZNF586 MNT RFX5 SOX13 ZFP42 ZNF263 GFI1B SOX14 ZNF253 FOXD4 ZNF835
HOXA4 ZNF679 IKZF3 ZNF626 ZNF496 ZNF394 ZNF382 FOXD4L3 ZNF221 DBP ZSCAN18 HOXA1 RFX3 ZNF317 ZNF280A RFX7 ZNF880 ZNF726P1 FOXB2 ZNF597 LEUTX ZBTB6 ZIM3 ZNF695 PKNOX2
FOXO4 MEF2D POU6F1 TP63 ZNF32 ZNF354A INSM2 MEIS3P2 ZNF341 HIVEP3 NKX2-4 ZNF780B ZNF524 CREB3L3 ZFP28 ZNF419 ZNF136 ZNF707 TCF7 ZNF471 FOXA3 ZNF569 ZNF780A POU3F4 ZNF562
ZNF121 ZNF892 ZNF189 FOXD4L1 NANOGP1 ZSCAN32 TGIF2 IRF2 ZNF215 ZNF302 ZNF334 ZNF697 GFI1 ZNF611 PBX4 FOXE1 ZNF470 HES3 ZNF773 ZNF483 ZNF444 DMRTA2 ZNF876P FOXO3B ZNF480
MECOM TAL2 ZNF286B ZNF16 ZNF676 HNF1B ZNF783 FOXF2 ZBTB24 HEY1 ZNF572 ZNF813 ZNF362 ZNF667 IKZF1 ZNF670 HOXD1 IRF6 HOXB6 ZNF540 ZNF283 ZNF324 NR4A1 DMTF1 HES7
ZNF577 ZNF28 KLF17 HSFY1 ZNF662 ZNF81 ZNF274 ZNF383 HOXA11 ZNF575 ZFP2 ZNF256 NR1I2 ZNF710 ZFHX2 PROX2 ZNF722 ZNF774 ZNF282 SP9 ZNF765 ZNF628 ZNF213 FOXL3 PBX2
THRB USF1 GLIS1 NTN3 SOX12 POU3F1 PAX3 ZBTB48 ZNF525 ZKSCAN4 ZSCAN9 NOTO LOC122539214 ZNF146 ZNF211 ZNF311 NKX1-2 IKZF4 ZBTB11 PLAGL1 ARGFX ZNF726 ZNF549 MYF5 ZNF681
IRX6 ZNF416 ZNF287 HOXB9 ZNF763 ZNF691 STAT2 FOXK1 MEIS3 HOXB2 ZNF583 CREM ZNF396 FOXI2 MAFF PRRX2 ZNF12 ZNF790 HEY2 PAX1 LYL1 ZNF296 TEF ZNF772 ZNF665
ZNF730 PITX3 MEIS3P1 ZNF682 MYCL ZNF212 HES6 KLF9 HIVEP2 SP5 DPRX ZNF93 EVX1 ZNF551 ZSCAN20 ZFP82 ZNF114 ZFAT ZNF646 POU6F2 EBF3 KRABD4 STAT4 ZNF816 ZSCAN5DP
ZNF426 ZNF714 SP7 ZNF675 SRY SCRT2 ZBTB8A ZNF708 ZNF140 ZNF570 PAX7 ZNF354B ZKSCAN8 ZNF300 ZSCAN26 HOXB4 ZNF497 ZBTB25 TPRX2 HOXD3 ZNF610 HSF5 CPHXL ZBTB22 SCRT1
ZSCAN31 ZNF138 ZNF655 ZNF552 ZNF502 ZNF571 FOXL1 RUNX2 DLX6 ZNF677 ZNF519 RARG ZNF76 ZNF587 RBAK ZNF417 ZBTB45 ZNF275 ZNF737 ZNF366 POU5F1B HOXC13 NKX2-3 SOHLH2 ZNF727
ZBTB33 ZBTB35 HOXD10 ZNF479 KLF2 KLF14 ZNF500 ATF1 ZNF713 ZNF740 ZNF71 ZNF829 NOBOX EMX1 VAX1 ZNF660 ZNF286A ZNF607 ZNF561 ZSCAN30 NHLH1 ZBTB34 ZNF805 ZIK1 ZBTB43
ZBTB26 ZNF492 ZNF420 IRF5 GCM2 ZKSCAN5 ZNF358 ZNF134 PAX9 ZNF589 SLC2A4RG ZNF784 MXD4 ZNF276 ZNF793 ZNF236 DMRTA1 ZNF584 HSFX1 OVOL2 ZNF273 ZFP14 ZNF397 ZNF34 ZNF331
BATF2 IRX4 ZNF490 ZBTB20 ZNF543 ZNF98 ANHX ZNF565 CPHXL2 ZNF621 FOXD2 ZNF747 ZNF648 ZNF350 RFX6 ZNF837 DLX2 ZNF485 HOXC10 ZNF181 DMRT3 ZNF141 DMRT2 MAF ZNF501
ZNF30 SNAI2 ZNF792 ZNF547 IKZF2 CREB3L4 ZNF766 ZNF534 DMRTB1 ZNF75D ZNF486 ZNF408 ZBTB49 ZBTB39 HSFX4 ZNF761 ZNF671 HOXA6 HIC2 ONECUT3 ZNF581 EGR3 ZNF280D ZSCAN23 FOXD4L6
ZNF184 HLF ZSCAN12 HOXD9 ZNF117 FOXE3 ZNF24 MLX TEAD3 ZNF254 RUNX3 ZNF160 ZNF324B ZNF564 FOXD3 EGR4 KRABD5 ZBTB37 SKOR1 ZNF879 ZFP92 ZIC5 KLF3 ZNF449 HSFX3
ZNF865 GSC2 MEF2C FOXO6 ZSCAN4 TCF7L1 GLI2 POU5F1 DACH2 VAX2 FOXD4L5 ZNF165 ZNF23 ZNF83 HOXC9 ZBTB38 ZBTB7C ZNF664 ZNF264 NFIX MYNN HOXD11 ZNF630 ZSCAN10 PAX4
REPIN1 ZNF578 ZNF516 POU3F3 CARF IRX1 ZKSCAN7 ZNF322 MYCLP1 ZNF174 ZNF649 ZNF251 ZSCAN5B HDX NR2F2 ZNF430 ZNF853 ZNF154 SOX6 MYF6 SP6 ZNF527 ZNF18 ZNF732 IKZF5
PRDM16 ZNF100 ZNF354C ZNF205 ZNF775 ZNF738 SP8 ZNF789 ZNF304 ZFP1 ZNF132 SOX5 KDM6B FOXP4 HES5 ZSCAN16 ZNF7 ZNF37A ZNF573 RFX1 SATB1 ZNF888 NANOGP8 ZKSCAN1 ZNF623
ZNF680 ZNF704 POU2F2 ZNF580 ZNF446 ZNF613 ZNF232 FOXI3 SP4 SNAI1 MXD3 EMX2 ZNF467 GMEB2 ZNF548 ZNF776 PPARD ZNF280B ZNF724 DMRT1 MSGN1 ZNF699 TGIF2LY ZSCAN1 ZNF415
ZNF678 MAFK FOXP1 ZNF728 ZNF468 IRX5 RARB EVX2 VENTX ZNF688 ZNF347 HOXC5 ZSCAN29 HOXA3 ZBTB41 IRX2 ZNF568 KRABD1 ZBTB12 ZNF567 ZNF624 ZNF616 SKI SKOR2 ZNF345
ZNF135 ZNF460 ZNF777 OVOL3 DLX1 ZNF367 FOXB1 SOX17 ZSCAN25 ZNF595 HOXC6 ZNF723 BSX MESP2 USF2 ZNF355P PAX2 ZSCAN5C E4F1 ZNF735 ZNF852 GLI4 PITX2 HOXB13 NTN1
RFX8 TGIF2LX ZNF860 ZNF716 MKX HOXD4 ZNF718 ZFHX4 SOX2 ZFP30 ZNF506 ZNF423 FOXD4L4 YY2 HES4 KLF11 ZNF195 ZBTB1 ZNF514 ZNF530 ZNF280C ZNF689 VDR ZBTB4 ZNF461
ZNF182 ZNF90 UTY ZNF546 SOX7 ZNF736 ZNF257 MLXIP ZNF454 NKX2-2

Genes annotated directly: enables, IBA; IEA (108):
- NR4A2 (nuclear receptor subfamily 4 group A member 2)
- PKNOX1 (PBX/knotted 1 homeobox 1)
- GATA6 (GATA binding protein 6)
- NKX3-2 (NK3 homeobox 2)
- MYOG (myogenin)
- NKX6-1 (NK6 homeobox 1)
- POU3F2 (POU class 3 homeobox 2)
- GSX1 (GS homeobox 1)
- NKX6-2 (NK6 homeobox 2)
- HELT (helt bHLH transcription factor)
- HOXB5 (homeobox B5)
- HIVEP1 (HIVEP zinc finger 1)
- SIX4 (SIX homeobox 4)
- MAFB (MAF bZIP transcription factor B)
- TFE3 (transcription factor binding to IGHM enhancer 3)
- BCL6 (BCL6 transcription repressor)
- ZBTB14 (zinc finger and BTB domain containing 14)
- PITX1 (paired like homeodomain 1)
- TFAP4 (transcription factor AP-4)
- CEBPD (CCAAT enhancer binding protein delta)
- NR4A3 (nuclear receptor subfamily 4 group A member 3)
- KLF16 (KLF transcription factor 16)
- TEAD2 (TEA domain transcription factor 2)
- FOXO1 (forkhead box O1)
- POU1F1 (POU class 1 homeobox 1)
- CIART (circadian associated repressor of transcription)
- NFATC2 (nuclear factor of activated T cells 2)
- ONECUT1 (one cut homeobox 1)
- ZIC1 (Zic family zinc finger 1)
- TEAD4 (TEA domain transcription factor 4)
- HINFP (histone H4 transcription factor)
- MEOX1 (mesenchyme homeobox 1)
- FOXL2 (forkhead box L2)
- HEYL (hes related family bHLH transcription factor with YRPW motif like)
- TAL1 (TAL bHLH transcription factor 1, erythroid differentiation factor)
- HOXA9 (homeobox A9)
- DLX3 (distal-less homeobox 3)
- MLXIPL (MLX interacting protein like)
- ARNT (aryl hydrocarbon receptor nuclear translocator)
- PROP1 (PROP paired-like homeobox 1)
- BCL11B (BCL11 transcription factor B)
- PATZ1 (POZ/BTB and AT hook containing zinc finger 1)
- STAT6 (signal transducer and activator of transcription 6)
- CEBPG (CCAAT enhancer binding protein gamma)
- HOXA13 (homeobox A13)
- JDP2 (Jun dimerization protein 2)
- KLF18 (KLF transcription factor 18)
- FOXJ1 (forkhead box J1)
- PBX1 (PBX homeobox 1)
- NFATC4 (nuclear factor of activated T cells 4)
- BHLHE40 (basic helix-loop-helix family member e40)
- SOX10 (SRY-box transcription factor 10)
- SIX5 (SIX homeobox 5)
- FEZF1 (FEZ family zinc finger 1)
- HOXA2 (homeobox A2)
- NR2C1 (nuclear receptor subfamily 2 group C member 1)
- EBF1 (EBF transcription factor 1)
- STAT5A (signal transducer and activator of transcription 5A)
- MAFG (MAF bZIP transcription factor G)
- PBX3 (PBX homeobox 3)
- EBF2 (EBF transcription factor 2)
- FOXD1 (forkhead box D1)
- FOXC1 (forkhead box C1)
- TFCP2 (transcription factor CP2)
- NR2E1 (nuclear receptor subfamily 2 group E member 1)
- JUNB (JunB proto-oncogene, AP-1 transcription factor subunit)
- KLF13 (KLF transcription factor 13)
- SREBF1 (sterol regulatory element binding transcription factor 1)
- GATA5 (GATA binding protein 5)
- STAT5B (signal transducer and activator of transcription 5B)
- RORB (RAR related orphan receptor B)
- SNAI3 (snail family transcriptional repressor 3)
- FOXQ1 (forkhead box Q1)
- GLI1 (GLI family zinc finger 1)
- SIX2 (SIX homeobox 2)
- GRHL3 (grainyhead like transcription factor 3)
- FOXS1 (forkhead box S1)
- SOX15 (SRY-box transcription factor 15)
- OVOL1 (ovo like transcriptional repressor 1)
- ZBTB7B (zinc finger and BTB domain containing 7B)
- SOX21 (SRY-box transcription factor 21)
- MESP1 (mesoderm posterior bHLH transcription factor 1)
- PAX5 (paired box 5)
- SATB2 (SATB homeobox 2)
- MAFA (MAF bZIP transcription factor A)
- NHLH2 (nescient helix-loop-helix 2)
- GATA2 (GATA binding protein 2)
- FOXP2 (forkhead box P2)
- FOXF1 (forkhead box F1)
- BACH1 (BTB domain and CNC homolog 1)
- PDX1 (pancreatic and duodenal homeobox 1)
- HOXD13 (homeobox D13)
- GSC (goosecoid homeobox)
- NR2F6 (nuclear receptor subfamily 2 group F member 6)
- CC2D1B (coiled-coil and C2 domain containing 1B)
- ARNT2 (aryl hydrocarbon receptor nuclear translocator 2)
- FOSB (FosB proto-oncogene, AP-1 transcription factor subunit)
- FOSL2 (FOS like 2, AP-1 transcription factor subunit)
- MEIS1 (Meis homeobox 1)
- NR1H3 (nuclear receptor subfamily 1 group H member 3)
- HNF1A (HNF1 homeobox A)
- MYOD1 (myogenic differentiation 1)
- BATF (basic leucine zipper ATF-like transcription factor)
- HES2 (hes family bHLH transcription factor 2)
- TFEC (transcription factor EC)
- BACH2 (BACH transcriptional regulator 2)
- JUND (JunD proto-oncogene, AP-1 transcription factor subunit)
- CEBPA (CCAAT enhancer binding protein alpha)

Genes annotated directly: enables, IEA (50):
- AGO1 (argonaute RISC component 1)
- ATOH1 (atonal bHLH transcription factor 1)
- BLVRA (biliverdin reductase A)
- CDK9 (cyclin dependent kinase 9)
- CHD7 (chromodomain helicase DNA binding protein 7)
- CREB3L2 (cAMP responsive element binding protein 3 like 2)
- CUX2 (cut like homeobox 2)
- CXorf65 (chromosome X open reading frame 65)
- DDN (dendrin)
- ELF3 (E74 like ETS transcription factor 3)
- EPAS1 (endothelial PAS domain protein 1)
- ESRRA (estrogen related receptor alpha)
- ETV2 (ETS variant transcription factor 2)
- ETV6 (ETS variant transcription factor 6)
- EZH2 (enhancer of zeste 2 polycomb repressive complex 2 subunit)
- FEV (FEV transcription factor, ETS family member)
- FEZF2 (FEZ family zinc finger 2)
- FIGLA (folliculogenesis specific bHLH transcription factor)
- FLI1 (Fli-1 proto-oncogene, ETS transcription factor)
- HDGF (heparin binding growth factor)
- KDM1A (lysine demethylase 1A)
- KDM2B (lysine demethylase 2B)
- LHX2 (LIM homeobox 2)
- MAX (MYC associated transcriptional regulator X)
- MED1 (mediator complex subunit 1)
- MED12 (mediator complex subunit 12)
- MSX2 (msh homeobox 2)
- NCOA2 (nuclear receptor coactivator 2)
- NEUROD1 (neuronal differentiation 1)
- NEUROD6 (neuronal differentiation 6)
- NFKBIZ (NFKB inhibitor zeta)
- NR6A1 (nuclear receptor subfamily 6 group A member 1)
- PTF1A (pancreas associated transcription factor 1a)
- RAD23B (RAD23 nucleotide excision repair protein B)
- RBBP4 (RB binding protein 4, chromatin remodeling factor)
- RBL2 (RB transcriptional corepressor like 2)
- SIRT1 (sirtuin 1)
- SMARCA4 (SWI/SNF related BAF chromatin remodeling complex subunit ATPase 4)
- SMYD3 (SET and MYND domain containing 3)
- SPIC (Spi-C transcription factor)
- STK16 (serine/threonine kinase 16)
- SUB1 (SUB1 regulator of transcription)
- SUZ12 (SUZ12 polycomb repressive complex 2 subunit)
- TARDBP (TAR DNA binding protein)
- TFAP2E (transcription factor AP-2 epsilon)
- TLX1 (T cell leukemia homeobox 1)
- YAP1 (Yes1 associated transcriptional regulator)
- ZNF277 (zinc finger protein 277)
- ZNF335 (zinc finger protein 335)
- ZNF668 (zinc finger protein 668)

Genes annotated directly: enables, ISS; IBA (8):
BMAL1, NACC1, NFATC1, NPAS2, NR5A2, PRDM15, SOX3, ZNF431

Genes annotated directly: enables, IEA; IBA (24):
E2F6, RBPJL, E2F3, TBX10, HNF4A, TBR1, NFE2L3, TBX21, TBX6, TFEB, E2F1, TBX20, TBX19, MGA, NFE2, E2F5, EOMES, TBX4, TBX15, TBX1, E2F7, TBX22, NFE2L2, E2F2

Genes annotated directly: enables, ISS; IEA (4):
- CHD2 (chromodomain helicase DNA binding protein 2)
- THRAP3 (thyroid hormone receptor associated protein 3)
- HNRNPU (heterogeneous nuclear ribonucleoprotein U)
- SAFB (scaffold attachment factor B)

Genes annotated directly: enables, ISS; IBA; IEA (11):
- BHLHE41 (basic helix-loop-helix family member e41)
- DLX5 (distal-less homeobox 5)
- FOXO3 (forkhead box O3)
- FOXP3 (forkhead box P3)
- MYPOP (Myb related transcription factor, partner of profilin)
- NKX2-1 (NK2 homeobox 1)
- NR5A1 (nuclear receptor subfamily 5 group A member 1)
- POU4F1 (POU class 4 homeobox 1)
- PROX1 (prospero homeobox 1)
- RFX2 (regulatory factor X2)
- SOX8 (SRY-box transcription factor 8)

Shown not to apply (3):
- DMRTC1 (DMRT like family C1): enables, IBA
- PASD1 (PAS domain containing repressor 1): enables, IBA
- DMRTC2 (DMRT like family C2): enables, IBA

Complexes and other annotated entities (15):
- MXD4-MLX transcriptional repressor complex: enables, NAS PMID:10593926
- NKX2-5 transcription factor complex: enables, IPI PMID:22849347
- RUNX-CBFB transcription factor complex, RUNX2 variant: enables, IDA PMID:20591170
- MGA-MAX transcriptional repressor complex: enables, NAS PMID:10601024
- MXD1-MLX transcriptional repressor complex: enables, NAS PMID:10593926
- FOXO3-MYC complex: enables, IPI PMID:18393360
- RUNX-CBFB transcription factor complex, RUNX3 variant: enables, IDA PMID:20591170
- MNT-MAX transcriptional repressor complex: enables, IDA PMID:9184233
- RFX gene regulatory complex: enables, IPI PMID:10938133
- MLXIP-MLX transcription factor complex: enables, NAS PMID:11073985
- MNT-MLX transcriptional repressor complex: enables, NAS PMID:10593926
- RUNX-CBFB transcription factor complex, RUNX1 variant: enables, IDA PMID:20483917
- MAD-MAX transcriptional repressor complex: enables, IDA PMID:10723141
- MLXIPL (MLX interacting protein like)
- General transcription factor complex TFIIA: enables, IDA PMID:12972251

Further genes annotated to more specific terms (30):
- NEUROG2 (neurogenin 2)
- OLIG1 (oligodendrocyte transcription factor 1)
- RXRG (retinoid X receptor gamma)
- BHLHA15 (basic helix-loop-helix family member a15)
- NEUROG1 (neurogenin 1)
- CRY1 (cryptochrome circadian regulator 1)
- RXRB (retinoid X receptor beta)
- NR3C2 (nuclear receptor subfamily 3 group C member 2)
- MYT1L (myelin transcription factor 1 like)
- ATOH8 (atonal bHLH transcription factor 8)
- ATOH7 (atonal bHLH transcription factor 7)
- HAND2 (heart and neural crest derivatives expressed 2)
- CREB5 (cAMP responsive element binding protein 5)
- NEUROD4 (neuronal differentiation 4)
- TRIM24 (tripartite motif containing 24)
- OLIG3 (oligodendrocyte transcription factor 3)
- OLIG2 (oligodendrocyte transcription factor 2)
- BHLHE22 (basic helix-loop-helix family member e22)
- BHLHE23 (basic helix-loop-helix family member e23)
- SCX (scleraxis bHLH transcription factor)
- CREB3L1 (cAMP responsive element binding protein 3 like 1)
- TWIST1 (twist family bHLH transcription factor 1)
- HMGA2 (high mobility group AT-hook 2)
- ESRRG (estrogen related receptor gamma)
- HES1 (hes family bHLH transcription factor 1)
- NEUROD2 (neuronal differentiation 2)
- MYBBP1A (MYB binding protein 1a)
- PRMT5 (protein arginine methyltransferase 5)
- AHR (aryl hydrocarbon receptor)
- TCF21 (transcription factor 21)

GO term: RNA polymerase II cis-regulatory region sequence-specific DNA binding
Binding to a specific upstream regulatory DNA sequence (transcription factor recognition sequence or binding site) located in cis relative to the transcription start site (i.e., on the same strand of DNA) of a gene transcribed by RNA polymerase II.
Identifier: GO:0000978
Parent terms: is a RNA polymerase II transcription regulatory region sequence-specific DNA binding; is a cis-regulatory region sequence-specific DNA binding
Child terms with annotated genes: serum response element binding (1); sterol response element binding (3); estrogen response element binding (11); cAMP response element binding (13); carbohydrate response element binding (1); retinoic acid-responsive element binding (7); vitamin D response element binding (3); E-box binding (60); N-box binding (1)
